hsa-miR-199b-3p
Homo sapiens, Harmonizome dataset TargetScan Predicted Conserved microRNA Targets

Link: http://www.targetscan.org/cgi-bin/targetscan/vert_70/targetscan.cgi?mirg=hsa-miR-199b-3p
Set type: microRNA
Association: target gene-microRNA associations predicted using conserved miRNA seed sequences
Measurement: association by computational motif search

Genes (399):
RNGTT SLC24A2 CAPRIN1 G3BP2 BCAR3 PON2 ESRP1 LRP2 NLK PAWR CD2AP SCD CELSR2 COL12A1 ANKRD44 FGF7 LPAR4 RNF14 KTN1 ITPK1 SEC16B TUBGCP3 UQCRB AK4 CDK7
GRK3 CBLB CXCL11 DEPDC1B FUBP1 SLC49A4 SERPINE2 MAP3K5 ACOX1 GNA12 RAP2A DPF3 RALGPS2 CXADR RBM47 ADAMTS3 CEP85L ALX4 C9orf40 MMAB TFAM HHIPL1 RAPH1 MYSM1 HACE1
NECTIN2 PAK4 ACVR2B ADAMTSL3 MTOR CBLL1 STX11 IFFO2 DIO2 WDR47 KATNBL1 NAA25 MED12L TAB2 TGIF2 ETNK1 KLHL3 SUMO3 PSD2 TMSB4XP8 TMSB4X SBNO1 NID2 MDGA2 KDM6A
RABGAP1 EMC1 ARL15 CNIH2 SLC33A1 CHKA COL4A5 NEDD4 ITGB8 EPB41L5 LLGL2 MECP2 PTPRU MARS2 SSX3 PNRC1 IKZF4 CD151 PLAG1 DPY19L3 ARMC8 SOWAHC RB1 ST6GAL2 SSX1
PDE4B SLC39A10 ABCA13 CLCC1 TMEM62 NET1 SSX4B DCBLD2 CITED2 ARHGEF3 MEIS2 ZNF217 DDHD1 SSX4 TANC1 SEMA3A ATAD1 CSRP2 ITGA3 PPP2R2A PPP2R5E GNPTAB CMIP MAPRE1 HNMT
PPP1R9A YAP1 SYNJ1 PLCB1 CHAD FXR1 APLP2 CFL2 SCAI EBF1 RNF216 ACVR2A KIAA0319L ADRB1 IREB2 YWHAE EML4 COPS2 SH3GLB1 CDK17 SLC20A2 HNF1B EHD3 CC2D1B COL19A1
CXCL12 FAM199X NOVA1 CNOT7 ZHX1 FAM76B RORB CREBRF FOXP1 CABLES1 DNMT3A ERBB4 ZEB1 SIK2 KCTD16 NACC1 C6orf62 C1orf21 VAMP3 DDIT4 DNAAF9 EDEM3 TACC2 ZBTB18 PTPRF
ENOX2 TPPP PDE8A CPEB4 PLEKHH1 SYPL1 PDGFRA LRRC1 SINHCAF UCK2 MAP3K4 TULP4 BEND7 SDC2 TXLNG EFCAB14 FAM180A FN1 RPAP3 ATP6V1A SNN CISD2 SAMD12 MBNL1 AEBP2
TSPAN3 ADD3 CELF1 FOS SCUBE3 QKI SGK3 C8orf44-SGK3 PALD1 CHMP5 UXS1 SMARCC2 CDC42 ABHD4 UNC45A WAPL IPPK DLX2 RCOR1 MVB12B CCDC85C KCMF1 TIA1 DUSP5 FBXW11
CD44 FBXO28 LCORL RUNX1 ABCA1 FOXQ1 EPAS1 SCAF11 GPBP1L1 ZHX2 ARID4B CHP1 PCMTD1 PAQR3 GALNT7 NDST3 STIM2 MAGT1 ATP1B4 MPP7 CCDC88A LCOR ADCY1 PTPRE DTNA
TMEM178A GOLIM4 MKRN1 GAN WNK1 ANKRD17 NACC2 DCLK1 IQGAP2 PTPRG UBE2W CRIM1 LIN28B SP1 PTPRJ TAB3 SLC38A1 FGF2 ACVR1C LMO3 PDS5A CALD1 TACC1 EGR1 SLC7A11
CALU TRA2B THRB TNFRSF11B FLRT3 KCNH8 PATZ1 MCFD2 GGNBP2 ST8SIA4 CELF2 PRKCE SLC7A1 C6orf120 KDM5A PCGF5 KCNJ10 LEPROTL1 PDE7A SMOC1 PEX13 NUFIP2 LRRC8D PTPN3 ZNF710
FAM133A MMP24 ADARB1 NDRG1 MLLT6 TBC1D4 CNR1 AREL1 PGRMC2 ARHGAP20 SPTLC2 DSTYK ITGA6 ZBTB43 FAM53B UBE2H RABEP1 FKBP6 KLF12 BRWD3 NAP1L1 CPD HIC2 HAPLN1 ZNF740
OXSR1 GFPT2 CBFA2T3 MYO10 STRIP2 ANKRD52 MON2 ARHGEF12 KDM4B USP9X TMEM33 LZTS3 ARHGEF2 UNKL PHF6 FAT3 NRF1 RHOG PIK3R1 RREB1 PXN STK11 ZBTB4 PDE7B TMED5
VGLL4 STC2 WSB2 LOX TEAD1 SUZ12 SETD6 FGL2 DDX39B KPNA6 TAOK1 TMEM200B KLF13 CDK5R1 SP6 GPR85 RPS6KA6 TSPAN14 PTAR1 BAZ2A MAP3K2 NR3C1 VANGL1 SECISBP2L USP37
DCP2 IGF1 CAV2 CREBZF INO80D FUT9 POU2F1 TMEM170B PRDM16 CA5B ATXN7L1 NFIA SOCS7 REPS2 ANKRD13C SLC23A2 RORA RFX7 GREM1 SLC4A7 ATAD2B ABL2 CUX1 SH3PXD2A
